Organism: Sus scrofa
Source: Gene Ontology annotations
Aspect: biological process
Evidence codes: IEA electronic annotation

Genes annotated directly: involved in, IEA (9):
NR1H3, SIRT4, ABHD6, APOE, PPARA, MTOR, MLXIPL, PCK1, CREB1

Further genes annotated to more specific terms (49):
ABCD1 ABCD2 ABCG4 ACSL3 APOA4 APOA5 BMP6 CD74 CGA CNEP1R1 CTDNEP1 DGKH ELOVL5 ENPP7 FGF1 FSHB GPIHBP1 HTR2A HTR2B HTR2C IFNG INS KAT2B KAT5 LPGAT1
MC2R MID1IP1 NR1D1 NR1H4 PAQR3 PITPNM1 PITPNM2 PLA2G3 PLA2G6 PLAA PLCH2 PPARG PTGS2 SCAP SCARB1 SIRT2 SIRT3 SLC27A1 SLC45A3 SPHK2 SREBF1 SREBF2 STARD4 TNF

GO term: positive regulation of lipid biosynthetic process
Any process that activates or increases the frequency, rate or extent of the chemical reactions and pathways resulting in the formation of lipids.
Identifier: GO:0046889
Synonyms: positive regulation of lipid anabolism; positive regulation of lipid biosynthesis; positive regulation of lipid formation; positive regulation of lipid synthesis; positive regulation of lipogenesis; up regulation of lipid biosynthetic process
Parent terms: is a positive regulation of biosynthetic process; is a positive regulation of lipid metabolic process; is a regulation of lipid biosynthetic process
Regulates: positively regulates lipid biosynthetic process
Child terms with annotated genes: positive regulation of triglyceride biosynthetic process (7); positive regulation of steroid biosynthetic process (14); positive regulation of fatty acid biosynthetic process (18); positive regulation of phospholipid biosynthetic process (9); positive regulation of sphingolipid biosynthetic process (4)
